Gene set: PMC4378994-pone.0116668.s006.xlsx-miR 206 Unique Genes down-Symbol
Species: Homo sapiens
Database: Enrichr library Rummagene signatures
Study: PMC4378994
Set type: gene sets mined from supplementary tables of open-access papers
Resource: https://rummagene.com/

Labelled down (166):
THEM6, MMP11, GALNT16, ATP6V0E2, NOSIP, YIF1B, CTXN1, ALKBH7, DGCR6, HEBP2, PAFAH1B3, ATP6V0E1, ZDHHC4, SNX21, NINJ1, POLE4, TWIST2, TP53I13, TECR, RPL34, ABHD14A, MPV17, HDDC2, SUGCT, HCFC1R1,
GRN, POLR2H, TARBP2, BSCL2, SMPD1, RPS29, EVA1B, CTDSP1, GAL3ST4, VSIR, AP1S1, RTL8A, RPL23A, EMC6, RTL8B, FKBP1A, DCXR, ECH1, RPL13, DGCR6L, TMEM250, MRPL20, RPLP0, ARL2, PEBP1,
SNURF, BEX2, YBEY, BAX, INKA1, RPAIN, WHR1, CRYAB, CZIB, H2AC20, UBE2F, PMM1, SNRPN, CCDC28B, TMEM216, MYL9, SFT2D1, TMEM14A, AK1, ANKRD9, BEX1, OSR2, CDK4, ANKRD29, TMUB1,
DHRS4L1, REX1BD, TMEM219, PHLDA3, LYPLAL1, ZMAT5, RTL8C, OCEL1, IGFBP4, H1-2, ECHS1, BAD, TMEM91, TCEAL3, SVBP, HSPB2, DHRS3, TRIAP1, CYB5A, CACYBP, HSPB6, FKBP1C, GYPC, NSMCE1, ALDOC,
TCEA3, TCEAL5, CUEDC2, NMRAL1, VPS28, TMEM45A, ARF5, DHRS4, MRPS33, EXOSC1, PEMT, PDCD2, ID2, PAPPA, UFC1, MCRIP1, ERCC1, APCDD1, H1-0, CDC42EP5, H2BC5, ETFRF1, CD151, POLR2L, ECI1,
AVPI1, H2BC13, BNIP3, SKIC8, FAM162B, DHRS4L2, RTRAF, MAP1LC3A, PLPP1, TRPT1, MAP4K2, SRM, RAC2, RPLP0P6, RPL17, PPP2R3C, TMEM51, AIP, BCAT2, DBNDD2, THYN1, CRELD2, GUCD1, SCAND1, SCAMP3,
TAGLN2, EIF1B, ENTREP3, NDUFS3, BEX3, TPMT, CDKN2C, H2AC19, TLE5, SCO2, HIGD1A, CENPB, KLHDC8B, PSMB5, EEF1AKMT1, H2AC18
